Thermotoga petrophila RKU-1: curated Gene Ontology annotations
Source: UniProt-GOA
Evidence codes: EXP inferred from experiment; ISS sequence or structural similarity

homoserine O-acetyltransferase activity (molecular function, GO:0004414)
- metAA (Homoserine O-acetyltransferase): enables, EXP PMID:28581482

encapsulin nanocompartment (cellular component, GO:0140737)
- enc (Type 1 encapsulin shell protein): located in, ISS
